Organism: Homo sapiens
Source: Harmonizome dataset Pathway Commons Protein-Protein Interactions
Set type: interacting protein
Association: protein-protein associations from low-throughput or high-throughput protein-protein interaction data
Measurement: association by data aggregation

Genes (8):
CUL3, HNF4A, MAX, MYC, NAA38, SLC33A2, TAF1, UBC

Gene list: DPAGT1
dolichyl-phosphate (UDP-N-acetylglucosamine) N-acetylglucosaminephosphotransferase 1 (GlcNAc-1-P transferase). The protein encoded by this gene is an enzyme that catalyzes the first step in the dolichol-linked oligosaccharide pathway for glycoprotein biosynthesis. This enzyme belongs to the glycosyltransferase family 4. This protein is an integral membrane protein of the endoplasmic reticulum. The congenital disorder of glycosylation type Ij is caused by mutation in the gene encoding this enzyme. [provided by RefSeq, Jul 2008] (NCBI Entrez Gene Database, 1798)
Link: http://www.ncbi.nlm.nih.gov/gene/1798
